Organism: Homo sapiens
Source: Harmonizome dataset DisGeNET Gene-Phenotype Associations
Set type: phenotype
Association: gene-phenotype associations curated from genetic association studies
Measurement: genetic association by data aggregation from genome-wide association and other genetic association studies

Genes (162):
PEX19 CFTR MLH3 SLC46A1 IRF5 DCTN4 CYP27A1 DMP1 PEX3 RFX5 HPGD CBLIF SAA1 NCF1 FAT4 SH3KBP1 CDCA7 TYMP FLNA ABCB4 MTTP AGA PMPCA CD79B NSUN2
ERCC2 TGFBR2 PEX26 KLRC4 JAK2 TGFB1 TRMT5 CISD2 MT-ND4 CLIP2 CD79A KMT2D NOP10 PEX14 SLC29A3 FAN1 BLNK DNAJC21 LIMK1 ZBTB24 LIG4 TBL2 EPCAM CYBA PMS2
MSH6 DKC1 ADAMTS3 XRCC4 CIITA RFXAP BTK CAV1 MLH1 ERAP1 UBR1 RECQL4 GTF2IRD1 HSD3B7 CCBE1 TINF2 GTF2I VPS13A HYOU1 CCN2 APC SLC5A1 EFL1 PEX2 TLR4
CTNNB1 ARX HLA-DRB1 TCF3 IL10 PEX13 F5 UBAC2 MYD88 OCRL MPI USB1 DNMT3B CYBB ATP7A CYBC1 RFXANK IGLL1 SRP54 SLC39A4 PIK3CA GLA CD55 HELLS CTC1
SPINK5 LPIN2 CCR6 SEMA4A ENPP1 RTEL1 CLCA4 WFS1 PMS1 RPS20 PEX6 SLC2A2 STAT4 MT-CO1 PEX11B POLG KRAS RFX6 RFC2 HLA-B IL23R AK2 PEX1 LRRC8A PCSK1
SI SRCAP MT-ND1 MT-ND6 CCR1 PIK3R1 MT-ND5 MT-CO3 STX1A BAZ1B C4A TERT SLC6A19 PEX16 AKR1D1 MEFV ELN PEX10 WRAP53 SLCO2A1 PARN BMPR1A KDM6A IL12A FAS
FOXP3 SBDS PEX12 NEUROG3 NHP2 NCF2 PEX5 NCF4 B2M MT-CO2 HBB MSH2

Gene list: Malabsorption
Impaired ability to absorb one or more nutrients from the intestine. (Human Phenotype Ontology, HP_0002024)
Link: https://www.disgenet.org/browser/0/1/0/C3714745
